Gene list: pdzk1
Species: Homo sapiens
Database: Harmonizome dataset GeneRIF Biological Term Annotations
Description: PDZ domain containing 1. This gene encodes a PDZ domain-containing scaffolding protein. PDZ domain-containing molecules bind to and mediate the subcellular localization of target proteins. The encoded protein mediates the localization of cell surface proteins and plays a critical role in cholesterol metabolism by regulating the HDL receptor, scavenger receptor class B type 1. Single nucleotide polymorphisms in this gene may be associated with metabolic syndrome, and overexpression of this gene may play a role in drug resistance of multiple myeloma. Pseudogenes of this gene are located on the long arm of chromosome 1. Alternatively spliced transcript variants encoding multiple isoforms have been observed for this gene. [provided by RefSeq, Jan 2011] (NCBI Entrez Gene Database, 5174)
Set type: biological term
Association: gene-biological term associations from literature-supported statements describing functions of genes
Measurement: association by literature curation

Genes (22):
- PTGIR (prostaglandin I2 receptor)
- GOPC (golgi associated PDZ and coiled-coil motif containing)
- APBA3 (amyloid beta precursor protein binding family A member 3)
- NHERF2 (NHERF family PDZ scaffold protein 2)
- ESR1 (estrogen receptor 1)
- SSTR5 (somatostatin receptor 5)
- SLC22A5 (solute carrier family 22 member 5)
- IGF1R (insulin like growth factor 1 receptor)
- SLC22A11 (solute carrier family 22 member 11)
- SLC22A12 (solute carrier family 22 member 12)
- SCARB1 (scavenger receptor class B member 1)
- BCR (BCR activator of RhoGEF and GTPase)
- PPARA (peroxisome proliferator activated receptor alpha)
- PDZK1 (PDZ domain containing 1)
- SST (somatostatin)
- SLCO4A1 (solute carrier organic anion transporter family member 4A1)
- SLC26A3 (solute carrier family 26 member 3)
- MUC17 (mucin 17, cell surface associated)
- NHERF1 (NHERF family PDZ scaffold protein 1)
- PBK (PDZ binding kinase)
- ANLN (anillin, actin binding protein)
- PLCB3 (phospholipase C beta 3)
